GO term: 3-dehydroquinate dehydratase activity
Species: Candida dubliniensis CD36
Database: Gene Ontology annotations
Description: Catalysis of the reaction: 3-dehydroquinate = 3-dehydroshikimate + H2O.
Identifier: GO:0003855
Parent terms: is a hydro-lyase activity
Aspect: molecular function
Evidence codes: IEA electronic annotation

Genes annotated directly (1):
- DQD1 (Dqd1p): enables, IEA
